Organism: Sus scrofa
Source: Gene Ontology annotations
Aspect: biological process
Evidence codes: IBA biological aspect of ancestor; IEA electronic annotation; ISS sequence or structural similarity

Genes annotated directly (2):
- RPL10 (ribosomal protein L10): involved in, ISS
- TBC1D23 (TBC1 domain family member 23): involved in, IBA; IEA

Genes annotated directly: involved in, IEA (9):
- BLOC1S2 (biogenesis of lysosomal organelles complex 1 subunit 2)
- CDC40 (cell division cycle 40)
- CTNNB1 (catenin beta 1)
- EN1 (engrailed homeobox 1)
- EN2 (engrailed homeobox 2)
- PPIL1 (peptidylprolyl isomerase like 1)
- PRICKLE1 (prickle planar cell polarity protein 1)
- RNF112 (ring finger protein 112)
- WNT1 (Wnt family member 1)

GO term: embryonic brain development
The process occurring during the embryonic phase whose specific outcome is the progression of the brain over time, from its formation to the mature structure.
Identifier: GO:1990403
Parent terms: is a embryonic organ development
